Carbonic anhydrase VI (CA-VI)
Therapeutic Target Database, successful target

Gene: CA6
Synonyms: Secreted carbonic anhydrase; Salivary carbonic anhydrase; Carbonic anhydrase 6; Carbonate dehydratase VI
Class: Alpha-carbonic anhydrase
EC number: EC 4.2.1.1
Function: Its role in saliva is unknown. Reversible hydration of carbon dioxide.

Drugs by highest clinical status
Approved: Sulfamylon (inhibitor); Salicyclic acid (inhibitor)
Phase 3: PARABEN (inhibitor); Curcumin (inhibitor)
Phase 2: SAR566658; Coumate (inhibitor)
Patented: FERULIC ACID (inhibitor)
Terminated: SPERMINE (inhibitor)
Investigative: 4-CYANOPHENOL (inhibitor); N1-(2-aminoethyl)ethane-1,2-diamine (inhibitor); 2-hydrazinylbenzenesulfonamide (inhibitor); 7-butoxy-2H-chromen-2-one (inhibitor); 7-propoxy-2H-chromen-2-one (inhibitor); 4-(2-aminopyrimidin-4-ylamino)benzenesulfonamide (inhibitor); 4-amino-N-(4-sulfamoylbenzyl)benzenesulfonamide (inhibitor); 4-amino-6-chlorobenzene-1,3-disulfonamide (inhibitor); P-toluenesulfonamide (inhibitor); 4-(2-Hydroxy-ethyl)-benzenesulfonamide (inhibitor); Ethyl 7-methoxy-2-oxo-2H-chromene-3-carboxylate (inhibitor); 2-Amino-benzenesulfonamide (inhibitor); N1-(naphthalen-1-yl)ethane-1,2-diamine (inhibitor); 4-(hydroxymethyl)benzenesulfonamide (inhibitor); Hexane-1,6-diamine (inhibitor); Carzenide (inhibitor); 6-(hydroxymethyl)-2H-chromen-2-one (inhibitor); 6-Hydroxy-benzothiazole-2-sulfonic acid amide (inhibitor); HERNIARIN (inhibitor); Decane-1,10-diyl disulfamate (inhibitor); 4-Amino-3-iodo-benzenesulfonamide (inhibitor); Pentane-1,5-diamine (inhibitor); COUMARIN (inhibitor); 4-Amino-3-fluoro-benzenesulfonamide (inhibitor); Octyl sulfamate (inhibitor); Decyl sulfamate (inhibitor); P-Coumaric Acid (inhibitor); Octane-1,8-diyl disulfamate (inhibitor); BENZOLAMIDE (inhibitor); 2,4-Disulfamyltrifluoromethylaniline (inhibitor); 6-(aminomethyl)-2H-chromen-2-one (inhibitor); 4-Hydrazino-benzenesulfonamide (inhibitor); 4-Amino-3-bromo-benzenesulfonamide (inhibitor); Syringic Acid (inhibitor); CL-5343 (inhibitor); 4-Amino-3-chloro-benzenesulfonamide (inhibitor); CATECHIN (inhibitor); GALLICACID (inhibitor); ELLAGIC ACID (inhibitor)
